# ROS1 (ROS proto-oncogene 1, receptor tyrosine kinase)

Organism: Homo sapiens
Source: KEA3, prePPI library
Content: binding partners predicted by PrePPI

Interacting proteins (311):
ABL1, ABL2, ACVR1, ADGRL1, ADRB2, AKT1, AKT2, ALK, ANKH, ANKK1, APP, AR, ATM, AURKA, AXL, BARD1, BCAR1, BCL2, BEST1, BEST3, BLK, BMP2K, BMPR1B, BMPR2, BMX,
BRAF, BRCA1, BSND, BTK, CCNA1, CCNB1, CCND3, CCNE1, CD4, CD7, CD8A, CD8B, CDC37, CDH13, CDK13, CDK2, CDK3, CDK4, CDK5, CDK5R1, CDK6, CDK9, CFTR, CHEK1, CLCN1,
CLCN6, CLIC5, CNKSR3, CSF1R, CSK, CSNK1E, CSNK2A1, CTNNB1, DDR1, DDR2, DHH, DMPK, DOK1, EGF, EGFR, EP300, EPHA1, EPHA10, EPHA2, EPHA3, EPHA4, EPHA5, EPHA6, EPHA7, EPHA8,
EPHB1, EPHB2, EPHB3, EPHB4, EPHB6, ERBB2, ERBB3, ERBB4, ESR1, ETS1, F3, FASLG, FES, FGF23, FGFR1, FGFR2, FGFR3, FGFR4, FGR, FKBP1A, FLNA, FLT1, FLT3, FLT4, FN1,
FNDC3A, FNDC4, FRK, FRMD4B, FRS2, FXYD1, FYN, GAB2, GLRA1, GLRA2, GLRA3, GNAO1, GRB10, GRB14, GRB2, GRB7, GRIN3B, GRK2, GRK5, GSK3A, GSK3B, GUCY2D, GUCY2F, HCK, IGF1R,
IHH, IKBKG, IL12RB1, IL13, IL1RAPL1, IL31RA, IL6ST, ILK, INPP5D, INPPL1, INSR, INSRR, IRAK1, IRAK3, IRS1, IRS2, ITGB3, ITK, JAK1, JAK2, JAK3, KDM6B, KDR, KIT, LCK,
LCP2, LEPR, LIMK1, LMTK1, LMTK3, LRRK1, LRRK2, LTK, LYN, MAP2K1, MAP3K10, MAP3K20, MAP3K3, MAP3K5, MAP3K7, MAP3K9, MAPK1, MAPK3, MAPK8IP2, MAPKAPK2, MARK2, MAST2, MATK, MDM2, MERTK,
MET, MOS, MS4A2, MST1R, MUSK, MYLK, NCK1, NCK2, NECTIN1, NEDD4, NEK8, NHERF1, NMUR1, NOS1, NOTCH1, NPHP1, NTRK1, NTRK2, NTRK3, OGA, OPRD1, OXSR1, P2RY4, PAK1, PAK2,
PDGFRA, PDGFRB, PDPK1, PHKG2, PIK3R1, PKM, PLA2G1B, PLCG1, PLCG2, PLK1, POMK, PRKAA1, PRKACA, PRKACG, PRKCA, PRKCB, PRKCD, PRKCQ, PRKCZ, PRKD1, PRLR, PRTG, PSMD4, PTK2, PTK2B,
PTK6, PTK7, PTPN1, PTPN11, PTPN6, PTPRB, PTPRF, PTPRJ, PXK, RAD23B, RAF1, RBL1, RELA, RET, RIMBP3C, RIPK2, ROR1, ROR2, RPS6KA1, RPS6KA5, RPS6KB1, RYK, RYR2, SEPTIN2, SFN,
SH2B2, SHC1, SHC3, SHH, SLC17A1, SLC17A7, SLC20A1, SLC20A2, SLC26A9, SLC34A1, SLC34A2, SLC34A3, SLC4A10, SLC4A5, SLC4A7, SLC8A1, SMAD3, SNCA, SOCS1, SOCS3, SOCS5, SORBS1, SRC, SRMS, STAT1,
STAT3, STK11, STK39, STKLD1, STYK1, SYK, TAF1, TBL1X, TEC, TEK, TERF1, TERF2, TGFBR1, THY1, TIE1, TNF, TNK2, TP53, TRIB3, TSSK1B, TSSK2, TSSK4, TSSK6, TXK, TYK2,
TYRO3, UBR2, ULK1, VAV3, WNK4, YES1, YWHAB, YWHAE, YWHAQ, YWHAZ, ZAP70
